# Lymphoma_Mahadevan05_21genes_PTCL-NOSvsNormalPeripheralBloodTCells

Organism: Homo sapiens
Source: GeneSigDB
Tissue: Lymphoma
Study organism: Human
Platform: affy_U133A_2
Source paper: PMID 16373702, Table1a1

Table 1a. Highly overexpressed genes in PTCL-NOS compared with normal peripheral blood T cells or lymph node: PTCL-NOS vs normal peripheral blood T cells: top increases

Genes (19):
- APOC1 (apolipoprotein C1)
- APOE (apolipoprotein E)
- C1S (complement C1s)
- CCL18 (C-C motif chemokine ligand 18)
- CCL2 (C-C motif chemokine ligand 2)
- CCN2 (cellular communication network factor 2)
- CD14 (CD14 molecule)
- CLU (clusterin)
- COL1A1 (collagen type I alpha 1 chain)
- COL1A2 (collagen type I alpha 2 chain)
- COL3A1 (collagen type III alpha 1 chain)
- CXCL13 (C-X-C motif chemokine ligand 13)
- FN1 (fibronectin 1)
- IGFBP7 (insulin like growth factor binding protein 7)
- LUM (lumican)
- PLTP (phospholipid transfer protein)
- RARRES1 (retinoic acid receptor responder 1)
- SERPING1 (serpin family G member 1)
- UBD (ubiquitin like modifier D)
